Set: CORVET complex
Organism: Homo sapiens
Source: Enrichr library Jensen COMPARTMENTS
Set type: proteins located in a subcellular compartment
Resource: http://compartments.jensenlab.org/

Genes (32):
- ABCB6 (ATP binding cassette subfamily B member 6 (LAN blood group))
- AGFG1 (ArfGAP with FG repeats 1)
- APPL1 (adaptor protein, phosphotyrosine interacting with PH domain and leucine zipper 1)
- CHMP2A (charged multivesicular body protein 2A)
- GABARAPL1 (GABA type A receptor associated protein like 1)
- GABARAPL2 (GABA type A receptor associated protein like 2)
- MIOS (meiosis regulator for oocyte development)
- NMUR2 (neuromedin U receptor 2)
- NSF (N-ethylmaleimide sensitive factor, vesicle fusing ATPase)
- PIK3C3 (phosphatidylinositol 3-kinase catalytic subunit type 3)
- PIKFYVE (phosphoinositide kinase, FYVE-type zinc finger containing)
- RAB5A (RAB5A, member RAS oncogene family)
- RAB5C (RAB5C, member RAS oncogene family)
- RAB7A (RAB7A, member RAS oncogene family)
- RRAGC (Ras related GTP binding C)
- SEC13 (SEC13 homolog, nuclear pore and COPII component)
- SEH1L (SEH1 like nucleoporin)
- SORT1 (sortilin 1)
- STX6 (syntaxin 6)
- TGFBRAP1 (transforming growth factor beta receptor associated protein 1)
- TRAPPC8 (trafficking protein particle complex subunit 8)
- VAMP7 (vesicle associated membrane protein 7)
- VIPAS39 (VPS33B interacting protein, apical-basolateral polarity regulator, spe-39 homolog)
- VPS16 (VPS16 core subunit of CORVET and HOPS complexes)
- VPS18 (VPS18 core subunit of CORVET and HOPS complexes)
- VPS33A (VPS33A core subunit of CORVET and HOPS complexes)
- VPS33B (VPS33B late endosome and lysosome associated)
- VPS39 (VPS39 subunit of HOPS complex)
- VPS41 (VPS41 subunit of HOPS complex)
- VPS45 (vacuolar protein sorting 45 homolog)
- VPS8 (VPS8 subunit of CORVET complex)
- WIPI1 (WD repeat domain, phosphoinositide interacting 1)
